GO term: L-galactose dehydrogenase activity
Species: Caenorhabditis elegans
Database: Gene Ontology annotations
Description: Catalysis of the reaction: L-galactose + NAD+ = L-galactono-1,4-lactone + NADH + H+.
Identifier: GO:0010349
Parent terms: is a oxidoreductase activity, acting on the CH-OH group of donors, NAD or NADP as acceptor
Aspect: molecular function
Evidence codes: IEA electronic annotation

Genes annotated directly (1):
- mec-14 (NADP-dependent oxidoreductase domain-containing protein): enables, IEA
